# xanthomatosis

Organism: Homo sapiens
Source: DISEASES (Jensen lab), knowledge channel; confidence from 1 to 5

A lipid storage disease that is characterized by the desposition of yellowish cholesterol-rich material in tendons or other body parts.

Genes annotated directly (1):
- CYP27A1 (cytochrome P450 family 27 subfamily A member 1): confidence 5, MedlinePlus

Identifier: DOID:3345
Synonyms: xanthelasmatosis; Xanthoma; xanthomas; xanthomatoses
Parent terms: is a lipid metabolism disorder; is a lipid storage disease
Child terms with annotated genes: cerebrotendinous xanthomatosis (1)
